Organism: Homo sapiens
Source: Probes & Drugs

Targets (6):
- ADRA1A (adrenoceptor alpha 1A): biochemical pActivity 5.86
- ADRA1B (adrenoceptor alpha 1B): biochemical pActivity 5.0
- DRD4 (dopamine receptor D4): biochemical pActivity 5.3
- GABRA1 (gamma-aminobutyric acid type A receptor subunit alpha1): biochemical pActivity 5.29
- SLC6A4 (solute carrier family 6 member 4): biochemical pActivity 6.41
- TMEM97 (transmembrane protein 97): biochemical pActivity 6.08

Compound: GSM-NC
